Organism: Schizosaccharomyces pombe
Source: Gene Ontology annotations
Aspect: biological process
Evidence codes: IBA biological aspect of ancestor; IEA electronic annotation; IGI genetic interaction; IMP mutant phenotype; ISO sequence orthology

Genes annotated directly (5):
- asc1 (methionyl and glutamyl-tRNA synthetase cofactor): involved in, IMP PMID:31285271
- sce3 (translation initiation factor): involved in, IBA
- tif212 (translation initiation factor eIF2 beta subunit tif212): involved in, IBA
- tif213 (translation initiation factor eIF2 gamma subunit tif213): involved in, IGI with SGD:S000000827 PMID:9079882; IBA; IEA
- uri1 (prefoldin-like protein): involved in, ISO

GO term: formation of translation preinitiation complex
The joining of the small ribosomal subunit, ternary complex, and mRNA.
Identifier: GO:0001731
Synonyms: formation of translation pre-initiation complex; translation preinitiation complex assembly
Parent terms: is a protein-RNA complex assembly; part of cytoplasmic translational initiation
